# Abnormal Jaw Morphology MP:0000454

Organism: Mus musculus
Source: Enrichr library MGI Mammalian Phenotype Level 4 2024
Set type: genes associated with a phenotype
Resource: http://www.informatics.jax.org/

Genes (30):
Ambn, Cdc73, Ctsk, Dlx5, Dlx6, Ednra, Eya1, Fam20c, Gata3, Gsc, Gtf2ird1, Hand2, Ift27, Irf6, Ltbp1, Mecp2, Mfsd12, MORC2, Pax1, Psip1, Ror2, Satb2, Sfn, Sh3bp2, Ski,
Tmem161b, Twsg1, Wwp2, Zeb1, Zic3
